# lima bean arrest

Organism: Caenorhabditis elegans
Source: WormBase phenotype annotations

Cessation of development at an intermediate stage in embryogenesis, immediately following the completion of gastrulation. In C. elegans this occurs around 350-390 minutes after first cleavage, cell number is at approximately 560 cells. At this time cell proliferation ceases and the embryo begins morphogenesis and elongation. The shape of the entire embryo within the eggshell resembles a lima bean (Wormatlas).

Genes whose perturbation gives this phenotype (46):
- emb-23: (allele) WB:WBVar00145375
- cdl-1 (Histone RNA hairpin-binding protein): (RNAi) WBPaper00005142
- let-19 (Mediator of RNA polymerase II transcription subunit 13): (RNAi) WBPaper00056424
- emb-17: (allele) WB:WBVar00145360
- his-42 (Histone H3): (RNAi) WBPaper00005142
- aph-1 (Gamma-secretase subunit aph-1): (RNAi) WBPaper00056424
- pop-1 (Protein pop-1): (RNAi) WBPaper00056424
- his-14 (Histone H4): (RNAi) WBPaper00005142
- emb-4 (AAA_12 domain-containing protein;DNA2/NAM7 helicase-like C-terminal domain-containing protein;Intron-binding protein aquarius): (allele) WB:WBVar00087767
- his-10 (Histone H4): (RNAi) WBPaper00005142
- mex-5 (Zinc finger protein mex-5): (RNAi) WBPaper00056424
- emb-5 (Suppressor of Ty 6 homolog): (allele) WB:WBVar00087768
- div-1 (DNA polymerase alpha subunit B): (allele) WB:WBVar00145359
- emb-7: (allele) WB:WBVar00087772
- emb-26: (allele) WB:WBVar00145380
- mbk-2 (Dual specificity tyrosine-phosphorylation-regulated kinase mbk-2): (RNAi) WBPaper00056424
- his-13 (Histone H3): (RNAi) WBPaper00005142
- pha-4 (Defective pharyngeal development protein 4): (RNAi) WBPaper00056424
- mom-2 (Protein mom-2): (RNAi) WBPaper00056424
- mex-3 (Growth-regulating factor;K Homology domain-containing protein): (RNAi) WBPaper00056424
- wrm-1 (Armadillo repeat-containing protein wrm-1): (RNAi) WBPaper00056424
- lit-1 (Serine/threonine kinase NLK): (RNAi) WBPaper00056424
- emb-22: (allele) WB:WBVar00145370
- gex-2 (Cytoplasmic FMR1-interacting protein homolog): (RNAi) WBPaper00056424
- arx-1 (Actin-related protein 3): (RNAi) WBPaper00056424
- die-1 (C2H2-type domain-containing protein): (RNAi) WBPaper00056424
- fzr-1 (Fizzy-related protein homolog): (RNAi) WBPaper00005137
- his-25 (Histone H3): (RNAi) WBPaper00005142
- pal-1 (Homeobox protein pal-1): (RNAi) WBPaper00056424
- emb-13: (allele) WB:WBVar00145355
- lag-1 (Suppressor of hairless protein homolog): (RNAi) WBPaper00056424
- evl-20 (ADP-ribosylation factor-like protein 2): (RNAi) WBPaper00005256
- emb-2: (allele) WB:WBVar00087765
- his-9 (Histone H3): (RNAi) WBPaper00005142
- his-26 (Histone H4): (RNAi) WBPaper00005142
- gapr-1 (Rho-GAP domain-containing protein): (RNAi) WBPaper00056424
- emb-32: (allele) WB:WBVar00145387
- emb-35: (allele) WB:WBVar00145390
- emb-28: (allele) WB:WBVar00145382
- emb-3: (allele) WB:WBVar00087766
- emb-34: (allele) WB:WBVar00145389
- emb-31: (allele) WB:WBVar00145385
- aps-1 (AP complex subunit sigma): (RNAi) WBPaper00056424
- emb-18: (allele) WB:WBVar00145361
- vab-1 (Ephrin receptor 1): (RNAi) WBPaper00056424
- arx-3 (Actin-related protein 2/3 complex subunit): (RNAi) WBPaper00056424

Identifier: WBPhenotype:0000361
Parent terms: is a embryonic arrest
